Disease: chondrodysplasia with platyspondyly, distinctive brachydactyly, hydrocephaly, and microphthalmia
Species: Homo sapiens
Database: Alliance of Genome Resources disease annotations
Description: A syndrome characterized by chondrodysplasia associated with other features including intrauterine growth retardation, hydrocephaly, macrocephaly, frontal bossing, microphthalmia, small low-set ears, and short flat nose that has material basis in heterozygous mutation in the HDAC6 gene on chromosome Xp11.23.
Identifier: DOID:0112106
Synonyms: X-linked dominant chondrodysplasia, Chassaing-Lacombe type; X-linked dominant chondrodysplasia-hydrocephaly-microphthalmia syndrome
Parent terms: is a brachydactyly; is a X-linked chondrodysplasia punctata 2; is a microphthalmia; is a hydrocephalus
Evidence codes: IAGP association of genotype and phenotype

Associated genes (1):
- HDAC6 (histone deacetylase 6): implicated, IAGP
